# RABL5

Organism: Homo sapiens
Source: miEAA, NPInter mature

microRNAs (17):
hsa-miR-1262, hsa-miR-130a-3p, hsa-miR-181a-3p, hsa-miR-181b-5p, hsa-miR-181c-3p, hsa-miR-181d-5p, hsa-miR-224-3p, hsa-miR-23a-3p, hsa-miR-23b-3p, hsa-miR-3157-5p, hsa-miR-323b-3p, hsa-miR-4262, hsa-miR-498-5p, hsa-miR-575, hsa-miR-604, hsa-miR-606, hsa-miR-92a-1-5p
